Compound: orlistat
Species: Homo sapiens
Database: DrugCentral

Targets (13):
- FASN (fatty acid synthase): pIC50 5.33; enzyme
- PNLIP (pancreatic lipase): inhibitor; mechanism of action; pIC50 8.9; enzyme
- ABHD16A (abhydrolase domain containing 16A, phospholipase): pIC50 7.52; enzyme
- DAGLB (diacylglycerol lipase beta): pIC50 7.22; enzyme
- PLA2G7 (phospholipase A2 group VII): pIC50 7.3; enzyme
- LIPG (lipase G, endothelial type): pIC50 8.22; enzyme
- ABHD6 (abhydrolase domain containing 6, acylglycerol lipase): pIC50 7.32; enzyme
- CNR1 (cannabinoid receptor 1): pKi 5.6; gpcr
- LPL (lipoprotein lipase): pIC50 7.18; enzyme
- DAGLA (diacylglycerol lipase alpha): pIC50 8; enzyme
- LIPC (lipase C, hepatic type): pIC50 8.52; enzyme
- ABHD12 (abhydrolase domain containing 12, lysophospholipase): pIC50 7.1; enzyme
- LIPF (lipase F, gastric type): inhibitor; mechanism of action; enzyme
